F-actin capping protein complex
Candidozyma auris, Gene Ontology annotations

A heterodimer consisting of alpha and beta subunits that binds to and caps the barbed ends of actin filaments, thereby regulating the polymerization of actin monomers but not severing actin filaments.

Identifier: GO:0008290
Parent terms: is a protein-containing complex; part of actin cytoskeleton
Aspect: cellular component
Evidence codes: IEA electronic annotation

Genes annotated directly (2):
- CJI97_001579: part of, IEA
- CJI97_004306: part of, IEA
